Organism: Caenorhabditis elegans
Source: Gene Ontology annotations
Aspect: biological process
Evidence codes: IBA biological aspect of ancestor; IEA electronic annotation

Genes annotated directly (1):
- cdt-1 (CDT1 Geminin-binding domain-containing protein): involved in, IEA; IBA

GO term: regulation of DNA-templated DNA replication initiation
Any process that modulates the frequency, rate or extent of initiation of DNA-dependent DNA replication; the process in which DNA becomes competent to replicate. In eukaryotes, replication competence is established in early G1 and lost during the ensuing S phase.
Identifier: GO:0030174
Synonyms: DNA replication licencing; DNA replication licensing; regulation of DNA-dependent DNA replication initiation
Parent terms: is a regulation of DNA-templated DNA replication
Regulates: regulates DNA replication initiation
